Gene list: T24
Species: Homo sapiens
Database: Enrichr library NCI-60 Cancer Cell Lines
Set type: genes highly expressed in a cancer cell line relative to other lines
Resource: http://biogps.org/downloads/

Genes (88):
- GINS1 (GINS complex subunit 1)
- ZBTB14 (zinc finger and BTB domain containing 14)
- PML (PML nuclear body scaffold)
- BCAS4 (breast carcinoma amplified sequence 4)
- TOMM34 (translocase of outer mitochondrial membrane 34)
- MICAL2 (microtubule associated monooxygenase, calponin and LIM domain containing 2)
- ARHGAP11A (Rho GTPase activating protein 11A)
- PAX6 (paired box 6)
- PSMA7 (proteasome 20S subunit alpha 7)
- YWHAB (tyrosine 3-monooxygenase/tryptophan 5-monooxygenase activation protein beta)
- TERF1 (telomeric repeat binding factor 1)
- RAB11FIP3 (RAB11 family interacting protein 3)
- CSNK1G1 (casein kinase 1 gamma 1)
- RAB14 (RAB14, member RAS oncogene family)
- UTP14A (UTP14A small subunit processome component)
- CXCL1 (C-X-C motif chemokine ligand 1)
- C1GALT1C1 (C1GALT1 specific chaperone 1)
- CAVIN1 (caveolae associated protein 1)
- ADRM1 (ADRM1 26S proteasome ubiquitin receptor)
- PLXNA2 (plexin A2)
- RPL10 (ribosomal protein L10)
- TULP3 (TUB like protein 3)
- HRAS (HRas proto-oncogene, GTPase)
- PLEKHG3 (pleckstrin homology and RhoGEF domain containing G3)
- HAUS7 (HAUS augmin like complex subunit 7)
- CALM1 (calmodulin 1)
- DLGAP4 (DLG associated protein 4)
- STX2 (syntaxin 2)
- CCND1 (cyclin D1)
- TGM2 (transglutaminase 2)
- CENPB (centromere protein B)
- MACIR (macrophage immunometabolism regulator)
- GABBR2 (gamma-aminobutyric acid type B receptor subunit 2)
- FKBP1A (FKBP prolyl isomerase 1A)
- SYDE1 (synapse defective Rho GTPase activating protein 1)
- WSCD1 (WSC domain sialate O sulfotransferase 1)
- SMR3B (submaxillary gland androgen regulated protein 3B)
- DVL3 (dishevelled segment polarity protein 3)
- BMAL2 (basic helix-loop-helix ARNT like 2)
- CD40 (CD40 molecule)
- GTSE1 (G2 and S-phase expressed 1)
- UBE2A (ubiquitin conjugating enzyme E2 A)
- ZNF185 (zinc finger protein 185 with LIM domain)
- LOC390998
- CDC42EP2 (CDC42 effector protein 2)
- KCNIP2 (potassium voltage-gated channel interacting protein 2)
- CXCL8 (C-X-C motif chemokine ligand 8)
- SLIT2 (slit guidance ligand 2)
- NLRP1 (NLR family pyrin domain containing 1)
- SERPINB8 (serpin family B member 8)
- FOSL1 (FOS like 1, AP-1 transcription factor subunit)
- TOP1 (DNA topoisomerase I)
- TLE4 (TLE family member 4, transcriptional corepressor)
- CDCA4 (cell division cycle associated 4)
- KRT7 (keratin 7)
- CCNE2 (cyclin E2)
- ILK (integrin linked kinase)
- ANXA2P3 (annexin A2 pseudogene 3)
- TTBK2 (tau tubulin kinase 2)
- FLI1 (Fli-1 proto-oncogene, ETS transcription factor)
- LOC399491
- BCAR3 (BCAR3 adaptor protein, NSP family member)
- S100A2 (S100 calcium binding protein A2)
- TEX30 (testis expressed 30)
- PLEK2 (pleckstrin 2)
- RRAS2 (RAS related 2)
- RMDN3 (regulator of microtubule dynamics 3)
- DDX51 (DEAD-box helicase 51)
- PKIA (cAMP-dependent protein kinase inhibitor alpha)
- TRIM3 (tripartite motif containing 3)
- PPP1R13B (protein phosphatase 1 regulatory subunit 13B)
- GINS4 (GINS complex subunit 4)
- ADISSP (adipose secreted signaling protein)
- DSN1 (DSN1 component of MIS12 kinetochore complex)
- TUBB6 (tubulin beta 6 class V)
- PPP1R12A (protein phosphatase 1 regulatory subunit 12A)
- DOCK4 (dedicator of cytokinesis 4)
- FABP4 (fatty acid binding protein 4)
- SMTN (smoothelin)
- LAMC2 (laminin subunit gamma 2)
- SRGN (serglycin)
- ZGPAT (zinc finger CCCH-type and G-patch domain containing)
- GNA11 (G protein subunit alpha 11)
- MECP2 (methyl-CpG binding protein 2)
- ESM1 (endothelial cell specific molecule 1)
- TUBB4B (tubulin beta 4B class IVb)
- MATN1 (matrilin 1)
- CYP2W1 (cytochrome P450 family 2 subfamily W member 1)
